Organism: Saccharomyces cerevisiae S288C
Source: Gene Ontology annotations
Aspect: biological process
Evidence codes: IBA biological aspect of ancestor; IDA direct assay; IEA electronic annotation; IMP mutant phenotype; IPI physical interaction

Genes annotated directly (19):
- LSM5 (RNA-binding protein LSM5): involved in, IMP PMID:15716506
- DCS1 (5'-(N(7)-methyl 5'-triphosphoguanosine)-(mRNA) diphosphatase): involved in, IDA PMID:12198172; IMP PMID:12198172; IEA; IBA
- LSM6 (U4/U6-U5 snRNP complex subunit LSM6): involved in, IMP PMID:15716506
- DCP2 (decapping enzyme complex catalytic subunit): involved in, IDA PMID:10508173; IMP PMID:10508173; IDA PMID:11139489; IDA PMID:12554866; 2 more
- LSM1 (Lsm1p): involved in, IMP PMID:10761922; IMP PMID:15716506; IBA
- EAP1 (Eap1p): involved in, IMP PMID:22890846
- NOT3 (CCR4-NOT core subunit NOT3): involved in, IMP PMID:26952104
- EDC1 (Edc1p): involved in, IDA PMID:12554867
- DCS2 (5'-(N(7)-methyl 5'-triphosphoguanosine)-(mRNA) diphosphatase): involved in, IDA PMID:16963086; IEA; IBA
- NOT5 (CCR4-NOT core subunit NOT5): involved in, IMP PMID:26952104
- LSM2 (Sm-like protein LSM2): involved in, IMP PMID:15716506
- LSM7 (Sm-like protein LSM7): involved in, IMP PMID:15716506
- PAT1 (deadenylation-dependent mRNA-decapping factor PAT1): involved in, IMP PMID:10913177; IPI with LSM1 PMID:10913177; IMP PMID:15716506; IEA; 1 more
- EDC2 (Edc2p): involved in, IDA PMID:12554867
- LSM4 (U6 snRNA complex subunit LSM4): involved in, IMP PMID:15716506
- CDC36 (CCR4-NOT core subunit CDC36): involved in, IMP PMID:26952104
- DHH1 (DExD/H-box ATP-dependent RNA helicase DHH1): involved in, IMP PMID:11780629
- LSM3 (U4/U6-U5 snRNP complex subunit LSM3): involved in, IMP PMID:15716506
- DCP1 (Dcp1p): involved in, IDA PMID:11139489; IDA PMID:12554866; IEA

Complexes and other annotated entities (3):
- LSM1-7 complex: involved in, IMP PMID:15716506
- LSM1-7-PAT1 complex: involved in, IMP PMID:15716506
- RNA decapping complex, DCP1-DCP2: involved in, IDA PMID:12554866

GO term: deadenylation-dependent decapping of nuclear-transcribed mRNA
Cleavage of the 5'-cap of a nuclear mRNA triggered by shortening of the poly(A) tail to below a minimum functional length.
Identifier: GO:0000290
Synonyms: deadenylation-dependent decapping of nuclear mRNA; deadenylylation-dependent decapping
Parent terms: is a nuclear-transcribed mRNA catabolic process; is a mRNA methylguanosine-cap decapping; part of nuclear-transcribed mRNA catabolic process, deadenylation-dependent decay
